Thioctic Acid
Homo sapiens, Harmonizome dataset CTD Gene-Chemical Interactions

Link: http://ctdbase.org/detail.go?type=chem&acc=D008063
Set type: chemical
Association: gene-chemical associations by manual literature curation
Measurement: association by literature curation

Genes (80):
- ACHE (acetylcholinesterase (Yt blood group))
- ACTA2 (actin alpha 2, smooth muscle)
- ADIPOQ (adiponectin, C1Q and collagen domain containing)
- AKT1 (AKT serine/threonine kinase 1)
- ALAD (aminolevulinate dehydratase)
- ALB (albumin)
- APLN (apelin)
- ATF4 (activating transcription factor 4)
- ATF6 (activating transcription factor 6)
- BAX (BCL2 associated X, apoptosis regulator)
- BCHE (butyrylcholinesterase)
- BCL2 (BCL2 apoptosis regulator)
- CASP3 (caspase 3)
- CASP9 (caspase 9)
- CAT (catalase)
- CCND1 (cyclin D1)
- CD86 (CD86 molecule)
- CHAT (choline O-acetyltransferase)
- CNTF (ciliary neurotrophic factor)
- CRYAA (crystallin alpha A)
- CTSD (cathepsin D)
- CYCS (cytochrome c, somatic)
- CYP1A1 (cytochrome P450 family 1 subfamily A member 1)
- CYP1A2 (cytochrome P450 family 1 subfamily A member 2)
- CYP2C19 (cytochrome P450 family 2 subfamily C member 19)
- CYP2C8 (cytochrome P450 family 2 subfamily C member 8)
- CYP2C9 (cytochrome P450 family 2 subfamily C member 9)
- CYP2D6 (cytochrome P450 family 2 subfamily D member 6 (gene/pseudogene))
- CYP3A4 (cytochrome P450 family 3 subfamily A member 4)
- DDIT3 (DNA damage inducible transcript 3)
- DLD (dihydrolipoamide dehydrogenase)
- DRD2 (dopamine receptor D2)
- EIF2A (eukaryotic translation initiation factor 2A)
- FOXO3 (forkhead box O3)
- FSHB (follicle stimulating hormone subunit beta)
- GGT1 (gamma-glutamyltransferase 1)
- GPT (glutamic--pyruvic transaminase)
- GSK3B (glycogen synthase kinase 3 beta)
- GSR (glutathione-disulfide reductase)
- GSTP1 (glutathione S-transferase pi 1)
- GUSB (glucuronidase beta)
- HMOX1 (heme oxygenase 1)
- HSPA5 (heat shock protein family A (Hsp70) member 5)
- IL2 (interleukin 2)
- INS (insulin)
- JUN (Jun proto-oncogene, AP-1 transcription factor subunit)
- KEAP1 (kelch like ECH associated protein 1)
- LDHC (lactate dehydrogenase C)
- LEP (leptin)
- LHB (luteinizing hormone subunit beta)
- LIPE (lipase E, hormone sensitive type)
- MAPK1 (mitogen-activated protein kinase 1)
- MAPK3 (mitogen-activated protein kinase 3)
- MYC (MYC proto-oncogene, bHLH transcription factor)
- NFE2L2 (NFE2 like bZIP transcription factor 2)
- NFKB1 (nuclear factor kappa B subunit 1)
- NOS2 (nitric oxide synthase 2)
- NQO1 (NAD(P)H quinone dehydrogenase 1)
- PCNA (proliferating cell nuclear antigen)
- PLAAT3 (phospholipase A and acyltransferase 3)
- PLIN1 (perilipin 1)
- POR (cytochrome p450 oxidoreductase)
- PPARGC1A (PPARG coactivator 1 alpha)
- PPARGC1B (PPARG coactivator 1 beta)
- RELA (RELA proto-oncogene, NF-kB subunit)
- S100B (S100 calcium binding protein B)
- SIRT1 (sirtuin 1)
- SIRT3 (sirtuin 3)
- SLC12A2 (solute carrier family 12 member 2)
- SNCA (synuclein alpha)
- SOD1 (superoxide dismutase 1)
- SOD2 (superoxide dismutase 2)
- SP1 (Sp1 transcription factor)
- STAT1 (signal transducer and activator of transcription 1)
- STAT3 (signal transducer and activator of transcription 3)
- TGFB1 (transforming growth factor beta 1)
- TNF (tumor necrosis factor)
- TNNI3 (troponin I3, cardiac type)
- TP53 (tumor protein p53)
- TXNRD1 (thioredoxin reductase 1)
